Phenotype: Myoclonus
Organism: Homo sapiens
Source: Human Phenotype Ontology gene annotations (part 2 of 2)
Very brief, involuntary random muscular contractions occurring at rest, in response to sensory stimuli, or accompanying voluntary movements.
Identifier: HP:0001336
Synonyms: Myoclonic jerks
Parent terms: is a Involuntary movements
Child terms with annotated genes: Myoclonic spasms (21); Morning myoclonic jerks (11); Palatal tremor (3); Spinal myoclonus (4); Chin myoclonus (1); Eyelid myoclonus (10); Erratic myoclonus (5); Polyminimyoclonus (1); Action myoclonus (4); Cortical myoclonus (5); Limb myoclonus (26)

Genes with this phenotype in their diseases, continued:
- LIG3: mitochondrial DNA depletion syndrome 20 (mngie type) (OMIM:619780, 2/7)
- PIGP: Early infantile developmental and epileptic encephalopathy (ORPHA:1934, occasional)
- DNM1: Lennox-Gastaut syndrome (ORPHA:2382, frequent); Non-specific early-onset epileptic encephalopathy (ORPHA:442835, occasional); developmental and epileptic encephalopathy, 31B (OMIM:620352, 1/2)
- ADRA2B: Familial adult myoclonic epilepsy (ORPHA:86814, very frequent)
- NHLRC1: Lafora disease 2 (OMIM:620681, 17/17); Lafora disease (ORPHA:501, occasional)
- NOL3: myoclonus, familial, 1 (OMIM:614937)
- PIGV: Hyperphosphatasia-intellectual disability syndrome (ORPHA:247262, occasional)
- CDKL5: developmental and epileptic encephalopathy, 2 (OMIM:300672, 1/5); Early infantile developmental and epileptic encephalopathy (ORPHA:1934, occasional); Infantile epileptic spasms syndrome (ORPHA:697160, very frequent)
- UBA5: Non-specific early-onset epileptic encephalopathy (ORPHA:442835, occasional)
- ACTL6B: Non-specific early-onset epileptic encephalopathy (ORPHA:442835, occasional)
- HCN1: Non-specific early-onset epileptic encephalopathy (ORPHA:442835, occasional)
- GRIK2: intellectual developmental disorder, autosomal recessive 6 (OMIM:611092, 1/2)
- CPLX1: Myoclonic epilepsy of infancy (ORPHA:86909, frequent)
- NAGA: alpha-N-acetylgalactosaminidase deficiency type 1 (OMIM:609241); Alpha-N-acetylgalactosaminidase deficiency type 1 (ORPHA:79279, frequent)
- TYROBP: polycystic lipomembranous osteodysplasia with sclerosing leukoencephalopathy 1 (OMIM:221770)
- PIGA: NEURODEVELOPMENTAL DISORDER WITH EPILEPSY AND HEMOCHROMATOSIS (OMIM:301072, 1/6); Infantile epileptic spasms syndrome (ORPHA:697160, very frequent); multiple congenital anomalies-hypotonia-seizures syndrome 2 (OMIM:300868, 3/3)
- CHMP2B: frontotemporal dementia and/or amyotrophic lateral sclerosis 7 (OMIM:600795)
- MT-TW: MELAS (ORPHA:550, frequent)
- HACE1: Neuroblastoma (ORPHA:635, very rare)
- PSAP: Encephalopathy due to prosaposin deficiency (ORPHA:139406, very frequent); combined PSAP deficiency (OMIM:611721, 2/2); Gaucher disease due to saposin C deficiency (OMIM:610539, 1/1); 2 more
- SIK1: Early infantile developmental and epileptic encephalopathy (ORPHA:1934, occasional); Infantile epileptic spasms syndrome (ORPHA:697160, very frequent)
- AP2M1: intellectual developmental disorder 60 with seizures (OMIM:618587, 1/4)
- NUP62: Familial infantile bilateral striatal necrosis (ORPHA:225154, occasional)
- FZR1: developmental and epileptic encephalopathy 109 (OMIM:620145, 1/3); Non-specific early-onset epileptic encephalopathy (ORPHA:442835, occasional)
- VPS41: Autosomal recessive cerebellar ataxia-movement disorder syndrome (ORPHA:95434, occasional)
- TRAK1: Non-specific early-onset epileptic encephalopathy (ORPHA:442835, occasional); developmental and epileptic encephalopathy, 68 (OMIM:618201)
- CSTB: Unverricht-Lundborg syndrome (OMIM:254800, 42/42); Progressive myoclonic epilepsy type 1 (ORPHA:308, very frequent)
- GRIA3: syndromic X-linked intellectual disability 94 (OMIM:300699, 3/9); X-linked intellectual disability due to GRIA3 mutations (ORPHA:364028, occasional)
- ATP6V1B2: DOORS syndrome (ORPHA:79500, occasional)
- KIF5A: myoclonus, intractable, neonatal (OMIM:617235, 3/3)
- DEPDC5: Non-specific early-onset epileptic encephalopathy (ORPHA:442835, occasional)
- KMT2B: dystonia 28, childhood-onset (OMIM:617284, occasional)
- KCNN2: myoclonic dystonia 34 (OMIM:619724, 2/5); neurodevelopmental disorder with or without variable movement or behavioral abnormalities (OMIM:619725, 1/10)
- TRIM8: Early infantile developmental and epileptic encephalopathy (ORPHA:1934, occasional)
- CLN8 (CLN8 transmembrane ER and ERGIC protein): neuronal ceroid lipofuscinosis 8 (OMIM:600143, 4/4)
- EEF1A2: Non-specific early-onset epileptic encephalopathy (ORPHA:442835, occasional)
- PTCD3: combined oxidative phosphorylation deficiency 51 (OMIM:619057, 1/1)
- PHOX2B: Neuroblastoma (ORPHA:635, very rare)
- CNKSR2: Non-specific early-onset epileptic encephalopathy (ORPHA:442835, occasional); intellectual developmental disorder, X-linked, syndromic, Houge type (OMIM:301008, 1/1)
- AHDC1: AHDC1-related intellectual disability - obstructive sleep apnea - mild dysmorphism syndrome (OMIM:615829, 1/1)
- NEUROD2: Early infantile developmental and epileptic encephalopathy (ORPHA:1934, occasional)
- NDUFV1: mitochondrial complex I deficiency, nuclear type 4 (OMIM:618225)
- DALRD3: Non-specific early-onset epileptic encephalopathy (ORPHA:442835, occasional)
- CASR: epilepsy, idiopathic generalized, susceptibility to, 8 (OMIM:612899, 4/9)
- SLC2A3: Huntington disease (ORPHA:399, frequent)
- CLTC: Non-specific early-onset epileptic encephalopathy (ORPHA:442835, occasional); intellectual developmental disorder, autosomal dominant 56 (OMIM:617854, 2/12)
- RBMX: Severe X-linked intellectual disability, Gustavson type (ORPHA:3078, occasional)
- CRLS1: combined oxidative phosphorylation deficiency 57 (OMIM:620167, 2/4)
- MT-ND1: MELAS (ORPHA:550, frequent)
- SGCE: Myoclonus-dystonia syndrome (ORPHA:36899, very frequent); myoclonic dystonia 11 (OMIM:159900, 37/37)
- VPS53: pontocerebellar hypoplasia type 2E (OMIM:615851, 1/2)
- MT-TQ: MELAS (ORPHA:550, frequent)
- SNCA: Parkinsonian-pyramidal syndrome (ORPHA:171695, frequent); autosomal dominant Parkinson disease 1 (OMIM:168601)
- MYCN: Neuroblastoma (ORPHA:635, very rare)
- GTF3C3: neurodevelopmental disorder with dysmorphic facies, brain anomalies, and seizures (OMIM:621201, 1/1)
- LIN28B (lin-28 RNA binding posttranscriptional regulator B): Neuroblastoma (ORPHA:635, very rare)
- CACNA1B: Non-specific early-onset epileptic encephalopathy (ORPHA:442835, occasional); neurodevelopmental disorder with seizures and nonepileptic hyperkinetic movements (OMIM:618497, 6/6)
- ARX (aristaless related homeobox): Early infantile developmental and epileptic encephalopathy (ORPHA:1934, occasional); Infantile epileptic spasms syndrome (ORPHA:697160, very frequent)
- SCN2A: Early infantile developmental and epileptic encephalopathy (ORPHA:1934, occasional); Infantile epileptic spasms syndrome (ORPHA:697160, very frequent); Dravet syndrome (ORPHA:33069, frequent)
- MT-ND6 (mitochondrially encoded NADH dehydrogenase 6): MELAS (ORPHA:550, frequent)
- STAMBP: microcephaly-capillary malformation syndrome (OMIM:614261, 6/10)
- MT-CO1: MELAS (ORPHA:550, frequent)
- PIGQ: Early infantile developmental and epileptic encephalopathy (ORPHA:1934, occasional)
- ADSL: adenylosuccinate lyase deficiency (OMIM:103050)
- TSPOAP1: Autosomal recessive dopa-responsive dystonia (ORPHA:101150, frequent)
- ALDH3A2: Sjögren-Larsson syndrome (ORPHA:816, very rare)
- BSCL2: severe neurodegenerative syndrome with lipodystrophy (OMIM:615924); Progressive encephalopathy-severe neurodegeneration-lipodystrophy syndrome (ORPHA:363400, frequent)
- HLA-DQB1 (major histocompatibility complex, class II, DQ beta 1): inherited Creutzfeldt-Jakob disease (OMIM:123400)
- FOXG1: Non-specific early-onset epileptic encephalopathy (ORPHA:442835, occasional)
- PARS2: Non-specific early-onset epileptic encephalopathy (ORPHA:442835, occasional)
- TOE1 (target of EGR1, exonuclease): pontocerebellar hypoplasia type 7 (OMIM:614969, 3/4); Pontocerebellar hypoplasia type 7 (ORPHA:284339, occasional)
- PI4K2A: neurodevelopmental disorder with hyperkinetic movements, seizures, and structural brain abnormalities (OMIM:620732, 2/4)
- GCSH: multiple mitochondrial dysfunctions syndrome 7 (OMIM:620423, 1/1)
- COXFA4: mitochondrial complex IV deficiency, nuclear type 21 (OMIM:619065, 1/4)
- KICS2: autosomal recessive intellectual developmental disorder 83 (OMIM:621100, 1/2)
- FGF12: Non-specific early-onset epileptic encephalopathy (ORPHA:442835, occasional)
- PRDM8: early-onset Lafora body disease (OMIM:616640); PRDM8-related progressive myoclonus epilepsy (ORPHA:324290, very frequent)
- NUS1: Non-specific early-onset epileptic encephalopathy (ORPHA:442835, occasional)
- ASAH1: Spinal muscular atrophy-progressive myoclonic epilepsy syndrome (ORPHA:2590, very frequent); spinal muscular atrophy-progressive myoclonic epilepsy syndrome (OMIM:159950); Farber disease (ORPHA:333, occasional)
- KCNC2: Non-specific early-onset epileptic encephalopathy (ORPHA:442835, occasional)
- PIGW: Hyperphosphatasia-intellectual disability syndrome (ORPHA:247262, occasional)
- SLC25A12: developmental and epileptic encephalopathy, 39 (OMIM:612949, 1/1)
- GRIN2D: Non-specific early-onset epileptic encephalopathy (ORPHA:442835, occasional)
- COQ5: coenzyme q10 deficiency, primary, 9 (OMIM:619028, 2/3)
- SEMA6B: epilepsy, progressive myoclonic, 11 (OMIM:618876, 3/3)
- NUP214: encephalopathy, acute, infection-induced, susceptibility to, 9 (OMIM:618426)
- MTOR: Hemimegalencephaly (ORPHA:99802, occasional)
- DRD2: Myoclonus-dystonia syndrome (ORPHA:36899, very frequent)
- PIGL: Hyperphosphatasia-intellectual disability syndrome (ORPHA:247262, occasional)
- ITPR1 (inositol 1,4,5-trisphosphate receptor type 1): spinocerebellar ataxia type 29 (OMIM:117360, 3/6); aniridia-cerebellar ataxia-intellectual disability syndrome (OMIM:206700, 1/1)
- RAPGEF2: Familial adult myoclonic epilepsy (ORPHA:86814, very frequent)
- NDUFA1: mitochondrial complex I deficiency, nuclear type 12 (OMIM:301020, 1/3)
- CTNND2: Familial adult myoclonic epilepsy (ORPHA:86814, very frequent)
- UBE3A: Angelman syndrome due to maternal 15q11q13 deletion (ORPHA:98794, occasional)
- MT-TS2: MERRF syndrome (OMIM:545000); MELAS (ORPHA:550, frequent)
- COX4I1: mitochondrial complex IV deficiency, nuclear type 16 (OMIM:619060, 1/2)
- ATP13A2: CLN12 disease (ORPHA:314632, frequent); Kufor-Rakeb syndrome (ORPHA:306674, frequent); Kufor-Rakeb syndrome (OMIM:606693, 3/4)
- GALC: Infantile Krabbe disease (ORPHA:206436, occasional)
- NECAP1: Non-specific early-onset epileptic encephalopathy (ORPHA:442835, occasional)
- IRF4: Whipple disease (ORPHA:3452, very frequent)
- PSAT1: PSAT deficiency (OMIM:610992, 1/2); Phosphoserine aminotransferase deficiency, infantile/juvenile form (ORPHA:284417, occasional)
- DTYMK (deoxythymidylate kinase): neurodegeneration, childhood-onset, with progressive microcephaly (OMIM:619847, 1/2)
- PET100: mitochondrial complex IV deficiency, nuclear type 12 (OMIM:619055, 2/10)
- POLG: Alpers-Huttenlocher syndrome (ORPHA:726, frequent); mitochondrial DNA depletion syndrome 4a (OMIM:203700); sensory ataxic neuropathy, dysarthria, and ophthalmoparesis (OMIM:607459); 2 more
- PIGY: Hyperphosphatasia-intellectual disability syndrome (ORPHA:247262, occasional)
- TEFM (transcription elongation factor, mitochondrial): combined oxidative phosphorylation deficiency 58 (OMIM:620451, 1/6)
- MT-ND5: MELAS (ORPHA:550, frequent)
- PGAP2: Hyperphosphatasia-intellectual disability syndrome (ORPHA:247262, occasional)
- ATP6V0A1: neurodevelopmental disorder with epilepsy and brain atrophy (OMIM:619971, 5/5)
- PNPO (pyridoxamine 5'-phosphate oxidase): Pyridoxamine-5-phosphate deficiency-developmental and epileptic encephalopathy (ORPHA:79096, frequent); pyridoxal phosphate-responsive seizures (OMIM:610090)
- PURA: PURA-related severe neonatal hypotonia-seizures-encephalopathy syndrome due to a point mutation (OMIM:616158); Severe neonatal hypotonia-seizures-encephalopathy syndrome due to 5q31.3 microdeletion (ORPHA:314655, occasional)
- YRDC: Galloway-Mowat syndrome 10 (OMIM:619609, 1/3)
- SCN3A: Non-specific early-onset epileptic encephalopathy (ORPHA:442835, occasional)
- GAMT: guanidinoacetate methyltransferase deficiency (OMIM:612736)
- MT-TL1: MERRF syndrome (OMIM:545000); MELAS (ORPHA:550, frequent)
- NTRK2: Non-specific early-onset epileptic encephalopathy (ORPHA:442835, occasional); Infantile epileptic spasms syndrome (ORPHA:697160, very frequent)
- GABBR2: Non-specific early-onset epileptic encephalopathy (ORPHA:442835, occasional)
- GOSR2: progressive myoclonic epilepsy type 6 (OMIM:614018, 6/6)
- LGI1: Early infantile developmental and epileptic encephalopathy (ORPHA:1934, occasional)
- SDHA: mitochondrial complex II deficiency, nuclear type 1 (OMIM:252011)
- AP3B2: Non-specific early-onset epileptic encephalopathy (ORPHA:442835, occasional)
- CLN5: neuronal ceroid lipofuscinosis 5 (OMIM:256731, 2/2)
- CASK: Early infantile developmental and epileptic encephalopathy (ORPHA:1934, occasional)
- CDK19: Non-specific early-onset epileptic encephalopathy (ORPHA:442835, occasional)
- ZNHIT3: PEHO syndrome (OMIM:260565)
- SLC38A3: Non-specific early-onset epileptic encephalopathy (ORPHA:442835, occasional)
- KCNB1: Non-specific early-onset epileptic encephalopathy (ORPHA:442835, occasional)
- POLR1C (RNA polymerase I and III subunit C): leukodystrophy, hypomyelinating, 11 (OMIM:616494, 1/8)
- PGAP3: Hyperphosphatasia-intellectual disability syndrome (ORPHA:247262, occasional)
- AP5Z1: Autosomal recessive spastic paraplegia type 48 (ORPHA:306511, frequent)
- ST3GAL5: GM3 synthase deficiency (OMIM:609056)
- JKAMP (JNK1/MAPK8 associated membrane protein): neurodevelopmental disorder with seizures and impaired intellectual and language development (OMIM:621533, 1/1)
- ATN1 (atrophin 1): Dentatorubral pallidoluysian atrophy (ORPHA:101, frequent); dentatorubral-pallidoluysian atrophy (OMIM:125370, 2/51)
- SYNJ1: Non-specific early-onset epileptic encephalopathy (ORPHA:442835, occasional); Atypical juvenile parkinsonism (ORPHA:391411, occasional)
- DDC: aromatic L-amino acid decarboxylase deficiency (OMIM:608643, 8/11)
- CTSF: neuronal ceroid lipofuscinosis 13 (OMIM:615362)
- PPP3CA (protein phosphatase 3 catalytic subunit alpha): Non-specific early-onset epileptic encephalopathy (ORPHA:442835, occasional)
- HMGCL (3-hydroxy-3-methylglutaryl-CoA lyase): 3-hydroxy-3-methylglutaric aciduria (ORPHA:20, occasional); 3-hydroxy-3-methylglutaric aciduria (OMIM:246450, 5/34)
- HEXB: Sandhoff disease, infantile form (ORPHA:309155, frequent)
- AKT3: Hemimegalencephaly (ORPHA:99802, occasional)
- HIBCH: 3-hydroxyisobutyryl-CoA hydrolase deficiency (OMIM:250620)
- SLC25A22: Early infantile developmental and epileptic encephalopathy (ORPHA:1934, occasional)
- DAB1: Spinocerebellar ataxia type 37 (ORPHA:363710, frequent)
- FARS2: combined oxidative phosphorylation defect type 14 (OMIM:614946, 2/2); Autosomal recessive spastic paraplegia type 77 (ORPHA:466722, occasional)
- MT-ATP6: Familial infantile bilateral striatal necrosis (ORPHA:225154, occasional)
- EIF2AK2: leukoencephalopathy, developmental delay, and episodic neurologic regression syndrome (OMIM:618877, 1/9)
- NKX2-1: Brain-lung-thyroid syndrome (ORPHA:209905, occasional)
- ATP1A2: Non-specific early-onset epileptic encephalopathy (ORPHA:442835, occasional)
- APOE: Alzheimer disease 3 (OMIM:607822); Alzheimer disease 4 (OMIM:606889, 1/2)
- BOLA3: Multiple mitochondrial dysfunctions syndrome type 2 (ORPHA:401874, occasional); multiple mitochondrial dysfunctions syndrome 2 (OMIM:614299, occasional)
- POMGNT1 (protein O-linked mannose N-acetylglucosaminyltransferase 1 (beta 1,2-)): muscular dystrophy-dystroglycanopathy (congenital with brain and eye anomalies), type A3 (OMIM:253280)
- SMS: X-linked intellectual disability, Snyder type (ORPHA:3063, occasional)
- MECR: MEPAN syndrome (ORPHA:508093, occasional); dystonia, childhood-onset, with optic atrophy and basal ganglia abnormalities (OMIM:617282, 2/7)
- CLCN4: CLCN4-related X-linked intellectual disability syndrome (ORPHA:485350, occasional)
- APP: Early-onset autosomal dominant Alzheimer disease (ORPHA:1020, very frequent); ABeta amyloidosis, Iowa type (ORPHA:324708, very frequent)
- NARS1: neurodevelopmental disorder with microcephaly, impaired language, epilepsy, and gait abnormalities (OMIM:619092, 1/8)
- CYFIP2: Non-specific early-onset epileptic encephalopathy (ORPHA:442835, occasional)
- TAF1: X-linked dystonia-parkinsonism (OMIM:314250); X-linked dystonia-parkinsonism (ORPHA:53351, frequent)
- RORB: epilepsy, idiopathic generalized, susceptibility to, 15 (OMIM:618357)
- PPFIA3: PPFIA3-related neurodevelopmental disorder (OMIM:621122, 1/6)

Genes in whose patients this phenotype was looked for and not seen (4):
- DCAF17 (DDB1 and CUL4 associated factor 17): Woodhouse-Sakati syndrome (OMIM:241080, 0/1)
- ELOVL5 (ELOVL fatty acid elongase 5): spinocerebellar ataxia type 38 (OMIM:615957, 0/9)
- GLB1 (galactosidase beta 1): GM1 gangliosidosis type 3 (OMIM:230650, 0/3)
- SLC9A6 (solute carrier family 9 member A6): X-linked female-restricted neurodegenerative disorder with Parkinsonism and cognitive impairment (OMIM:301142, 0/2)

Further genes annotated to more specific terms (42):
- ABCD1 (ATP binding cassette subfamily D member 1)
- AKT1 (AKT serine/threonine kinase 1)
- BAP1 (BRCA1 associated deubiquitinase 1)
- BRAT1 (BRCA1 associated ATM activator 1)
- CACNA1H (calcium voltage-gated channel subunit alpha1 H)
- CILK1 (ciliogenesis associated kinase 1)
- CLCN2 (chloride voltage-gated channel 2)
- CYP27A1 (cytochrome P450 family 27 subfamily A member 1)
- DHFR (dihydrofolate reductase)
- FTL (ferritin light chain)
- GABRD (gamma-aminobutyric acid type A receptor subunit delta)
- GFAP (glial fibrillary acidic protein)
- GNA11 (G protein subunit alpha 11)
- GNAS (GNAS complex locus)
- INPP5E (inositol polyphosphate-5-phosphatase E)
- JAG1 (jagged canonical Notch ligand 1)
- JRK (Jrk helix-turn-helix protein)
- KCNQ2 (potassium voltage-gated channel subfamily Q member 2)
- KCNQ3 (potassium voltage-gated channel subfamily Q member 3)
- KIF1C (kinesin family member 1C)
- MAPT (microtubule associated protein tau)
- MOCS1 (molybdenum cofactor synthesis 1)
- MOCS2 (molybdenum cofactor synthesis 2)
- NF2 (NF2, moesin-ezrin-radixin like (MERLIN) tumor suppressor)
- NOP56 (NOP56 ribonucleoprotein)
- NTNG1 (netrin G1)
- PDGFB (platelet derived growth factor subunit B)
- PRDX3 (peroxiredoxin 3)
- PRRT2 (proline rich transmembrane protein 2)
- RORA (RAR related orphan receptor A)
- RRAGD (Ras related GTP binding D)
- SLC1A4 (solute carrier family 1 member 4)
- SLC6A1 (solute carrier family 6 member 1)
- SMARCB1 (SWI/SNF related BAF chromatin remodeling complex subunit B1)
- SMARCE1 (SWI/SNF related BAF chromatin remodeling complex subunit E1)
- SMC1A (structural maintenance of chromosomes 1A)
- SMO (smoothened, frizzled class receptor)
- STX16 (syntaxin 16)
- SUFU (SUFU negative regulator of hedgehog signaling)
- TERT (telomerase reverse transcriptase)
- TRAF7 (TNF receptor associated factor 7)
- TXN2 (thioredoxin 2)
